Organism: Danio rerio
Source: Gene Ontology annotations
Aspect: biological process
Evidence codes: IBA biological aspect of ancestor

Genes annotated directly: involved in, IBA (8):
syt2b, sv2bb, syt2a, syt1a, syt5b, syt13, rims3, dtnbp1a

Further genes annotated to more specific terms (2):
rap1ab, rap1b

GO term: regulation of synaptic vesicle exocytosis
Any process that modulates the frequency, rate or extent of synaptic vesicle exocytosis.
Identifier: GO:2000300
Parent terms: is a regulation of neurotransmitter secretion; is a regulation of regulated secretory pathway
Regulates: regulates synaptic vesicle exocytosis
Child terms with annotated genes: negative regulation of synaptic vesicle exocytosis (2)
